Reflex, Deep Tendon, Absent
Homo sapiens, DisGeNET, curated associations

UMLS: C0241772
Class: Finding

Associated genes (5):
- ABAT (4-aminobutyrate aminotransferase): score 0.30; CTD; 1 papers
- CHRNB2 (cholinergic receptor nicotinic beta 2 subunit): score 0.30; CTD; 1 papers
- PMP22 (peripheral myelin protein 22): score 0.30; CTD; 1 papers
- ATXN7 (ataxin 7): score 0.30; CTD; 1 papers
- TTPA (alpha tocopherol transfer protein): score 0.30; CTD; 1 papers
